mitotic cell cycle phase transition
Schizosaccharomyces pombe, Gene Ontology annotations

The cell cycle process by which a cell commits to entering the next mitotic cell cycle phase.

Identifier: GO:0044772
Parent terms: is a cell cycle phase transition; is a mitotic cell cycle process
Child terms with annotated genes: G1/S transition of mitotic cell cycle (13); G2/M transition of mitotic cell cycle (10); metaphase/anaphase transition of mitotic cell cycle (3)
Aspect: biological process
Evidence codes: IBA biological aspect of ancestor; IEA electronic annotation

Genes annotated directly (3):
- cdc13 (G2/M B-type cyclin Cdc13): involved in, IEA
- cig2 (G1/S-specific B-type cyclin Cig2): involved in, IEA
- suc1 (cyclin-dependent protein kinase regulatory subunit Suc1): involved in, IBA

Further genes annotated to more specific terms (22):
apc2, cdc10, cdc2, cdc25, cdr1, cig1, crs1, csk1, cut12, cut4, fin1, hsk1, ksp1, nnk1, nuc2, pat1, ppe1, ppk24, puc1, res1, res2, whi5
